TFDP2
Homo sapiens, miEAA, miRTarBase mature

microRNAs (118):
- hsa-miR-3612
- hsa-miR-6089
- hsa-miR-1182
- hsa-miR-3915
- hsa-miR-940
- hsa-miR-6499-3p
- hsa-miR-3928-3p
- hsa-miR-6513-5p
- hsa-miR-4662a-5p
- hsa-miR-4257
- hsa-miR-1910-3p
- hsa-miR-3122
- hsa-miR-7977
- hsa-miR-6516-5p
- hsa-miR-3686
- hsa-miR-675-5p
- hsa-miR-4753-3p
- hsa-miR-4452
- hsa-miR-122-5p
- hsa-miR-450a-1-3p
- hsa-miR-6502-3p
- hsa-miR-654-3p
- hsa-miR-199b-5p
- hsa-miR-3171
- hsa-miR-6884-5p
- hsa-miR-6879-3p
- hsa-miR-3194-3p
- hsa-miR-373-5p
- hsa-miR-5691
- hsa-miR-890
- hsa-miR-6511a-5p
- hsa-miR-4746-3p
- hsa-miR-6086
- hsa-miR-5693
- hsa-miR-5008-5p
- hsa-miR-4302
- hsa-miR-2467-3p
- hsa-miR-508-5p
- hsa-miR-4649-3p
- hsa-miR-4476
- hsa-miR-431-5p
- hsa-miR-6849-3p
- hsa-miR-485-5p
- hsa-miR-371b-5p
- hsa-miR-141-3p
- hsa-miR-4428
- hsa-miR-193a-5p
- hsa-miR-4284
- hsa-miR-6765-5p
- hsa-miR-6805-3p
- hsa-miR-616-5p
- hsa-miR-513a-3p
- hsa-miR-4722-5p
- hsa-miR-7703
- hsa-miR-1260b
- hsa-miR-5698
- hsa-miR-3650
- hsa-miR-4717-3p
- hsa-miR-6893-5p
- hsa-miR-30c-1-3p
- hsa-miR-7160-5p
- hsa-miR-887-5p
- hsa-miR-587
- hsa-miR-4786-5p
- hsa-miR-1247-3p
- hsa-miR-196a-3p
- hsa-miR-1224-3p
- hsa-miR-4327
- hsa-miR-298
- hsa-miR-5694
- hsa-miR-513c-3p
- hsa-miR-1288-5p
- hsa-miR-197-3p
- hsa-miR-3135b
- hsa-miR-606
- hsa-miR-4533
- hsa-miR-372-5p
- hsa-miR-3606-3p
- hsa-miR-4466
- hsa-miR-504-3p
- hsa-miR-766-3p
- hsa-miR-4282
- hsa-miR-3652
- hsa-miR-143-5p
- hsa-miR-4768-3p
- hsa-miR-6773-3p
- hsa-miR-1260a
- hsa-miR-650
- hsa-miR-6720-5p
- hsa-miR-24-3p
- hsa-miR-4514
- hsa-miR-3156-3p
- hsa-miR-4695-3p
- hsa-miR-30c-2-3p
- hsa-miR-6808-5p
- hsa-miR-1827
- hsa-miR-6788-5p
- hsa-miR-4793-3p
- hsa-miR-455-3p
- hsa-miR-4264
- hsa-miR-371a-5p
- hsa-miR-215-3p
- hsa-miR-199a-5p
- hsa-miR-4430
- hsa-miR-6876-5p
- hsa-miR-4537
- hsa-miR-218-5p
- hsa-miR-377-5p
- hsa-miR-665
- hsa-miR-130b-5p
- hsa-miR-4692
- hsa-miR-622
- hsa-miR-6512-3p
- hsa-miR-4733-5p
- hsa-miR-1304-5p
- hsa-miR-3913-5p
- hsa-miR-188-3p
- hsa-miR-183-3p
